Organism: Homo sapiens
Source: ChEA3 tissue library, circulatory
Content: genes co-expressed with the factor in samples of this tissue

Co-expressed genes (300):
TNRC6B, ELK4, GATAD2B, LRRC57, RC3H1, TRIM13, MBTD1, FBXL20, ZNF8, ZNF493, TACC1, PTCHD1, ETNK1, EPB41L4A, RFTN2, TLK1, MDM4, DCAF16, RPS6KA5, RREB1, ZNF660, NUDT3, ZNF713, ZBTB8A, ESR2,
TAF8, SUZ12P1, ZNF486, MAS1, EIF4E3, MSL2, XPNPEP3, SH3BP2, ZNF345, ZNF677, LRRC74B, PIAS2, TIAL1, ZFAND4, RPP14, ABRAXAS1, RUNX1T1, ZNF273, ATRX, TRIM38, EXOSC6, SH3BGRL2, SNX27, GPLD1, ADNP,
NCOA1, NFIB, ZNF891, RP11-307A17.2, RSKR, DMAC2L, FCHO2, PDS5B, CA5A, RP11-10O17.1, SLC25A40, AEBP2, METTL21A, C12orf60, ZNF652, PTGR3, PELI2, PGBD4, STXBP4, ARIH1, CA5B, RPL32P3, TOGARAM2, ZNF566, CCNI,
EML6, AAK1, CIPC, DGKE, ZNF43, EMSY, ZNF662, FAM221A, PHIP, AFF1, GPR83, SCIN, SEPTIN14, ETV6, KAT6A, C15orf40, SFXN2, USF3, POGZ, PROX1, THAP5, SLC24A4, RBM26, NPFFR1, ANKS4B,
CYP3A5, ABHD18, ZNF101, ZNF66, MED28, LCORL, RNF38, ZNF969P, N4BP2, TMEM150C, QKI, GTF2IRD2, CTCFL, ALG10B, RNF152, LRRC37BP1, RO60, CEP43, TMEM170A, KRABD5, CTDSPL2, PAPOLG, POU2F1, GTF2IP12, TCF4,
ARL17B, RUFY2, ZNF385C, ZBP1, CARF, ZNF665, CHDH, KANSL1, ASB3, OCLN, SAG, R3HDM2, FOXP2, ADAT2, CDKL1, ZKSCAN3, ATXN3, ACVR2B, NFAT5, FOXN2, SCAI, HLA-DQA1, ICE2, MOBP, OPRD1,
KLHDC1, ATAD5, SCRG1, PCMTD1, HOOK3, LIX1L, LMO3, EPM2AIP1, SEMA6A, AC073065.3, SLC30A2, MRPL42, MCM9, TRIM33, P2RX5-TAX1BP3, MMS22L, RP11-111M22.2, CHST12, TMEM33, NAA16, TMEM168, ASPA, ARL15, ZBTB20, BACH2,
HECA, GMEB1, FOXN3, SLC35E3, CFAP97D1, ZNF431, ST8SIA4, ZBTB44, CAMK1D, ACSF3, FZD3, SMAD9, BCORP1, INO80D, ZNF382, SNTB2, DR1, PIGM, MAP3K1, TRIM72, ZNF785, EMX2, SLC4A5, USP49, TTYH1,
CEP126, HYCC2, MTPAP, KIR3DX1, C2orf68, CFAP251, ZNF826P, KCNA7, ADGRF1, UQCRHL, IBA57, MIDEAS, SMYD4, NANOG, DDX17, TFAP4, SRRM1, VASH2, ACKR2, ATP6V0A2, ZBTB8B, RFX3, PLEKHA1, NOVA1, KLF3,
PLEKHA3, ZNF540, GIPR, CROCCP3, ZNF234, VENTX, PSIP1, ZNF169, FOXP1, ZNF383, KLLN, PTBP2, SEC14L6, TRMT9B, AC007040.11, CCP110, RP11-678G14.6, LRIG2, TFPI, C16orf54, AMY2B, AP4S1, ATP1B2, MAVS, MCF2L2,
NIPBL, CNOT2, IL15, DPY19L1P1, FOXL2NB, DOC2B, VPS53, ZNF611, CATSPER2, PEX26, GPM6B, AGO3, ST8SIA1, PATL2, PTEN, GSTO2, ADCY2, MATR3, GPBP1L1, ZBTB25, ZNF789, C5AR2, FAM117B, SSH2, HSPBAP1,
SFI1, ARK2C, FRRS1L, PDE6A, ZNF708, PTBP3, DNMT3A, KCNMB1, ZNF254, ZNF587, PIAS1, NSD3, CBX5, GANC, PPM1D, VHL, ALG14, SCAF11, SMAD4, KLHL33, RNF157, SCAND2P, RP11-511I11.2, AC000367.1, EYA3

Transcription factor: NFATC3 (nuclear factor of activated T cells 3)
